Dbp (D site albumin promoter binding protein)
Mus musculus, ChIP-Atlas target genes

Method: ChIP-seq peaks within 1 kb of the transcription start site, averaged over public experiments; at most 1,000 genes are listed

Genes ranked by mean peak score (1000):
Slc47a1, Nfe2, Rnf13, Psmd4, Sec24a, Ssbp3, Jmjd8, Tchhl1, Aldh3b1, Rnf5, Agpat1, Paqr7, Qtman, Stk25, Pabpn1, Hrg, Per1, Akr1d1, Bcar3, Vnn3, Lrrc61, Hjurp, A730008H23Rik, Mocs2, Pbld2,
Hnrnph3, Lonrf1, Cfb, Tspan31, Prepl, Camkmt, Polr3gl, Cyp2b10, Zfand4, Rap2a, Cpsf4l, Neu2, Clec7a, Spred1, Mphosph10, Mcee, Prg4, Ptprs, Meis1, Plcb1, Dars2, Top1, Gpld1, Dbp, Nsun4,
Man1b1, Prcc, Tbc1d10b, Mylpf, Leng9, C9, Rp9, Cyp2c54, Ttpa, Sardh, Clk4, BC049762, Fyco1, Plppr2, Sephs2, Aqp9, Ubqln1, Slc22a7, Zfyve9, Qtrt2, Ccdc191, Rdh7, Stat3, Etfrf1, Dnai7,
Hsd17b13, Fmo2, Eola1, Fgl1, Mal2, Selenbp1, Zbtb21, Galnt9, Gzf1, Uqcrq, Lztfl1, Fcgrt, Xrcc1, Atf7ip, Abcg8, Abcg5, Ccdc15, Tmem53, Armh1, Dido1, Trak1, Cyp2d22, Slc10a1, Prox2, Rnase4,
Ang, Birc2, AI987944, Tmem222, Pck1, Ifrd1, Hcar2, Inf2, Glyctk, Ndst1, Tmem135, Fzd4, Ces1b, Gm33989, Marveld1, Phf2, Acnat2, Fktn, Herpud1, Nudt13, Mrfap1, Bhlhe40, Mgst1, Adcy10, Ptprd,
P2ry1, Acat2, Yif1b, L3mbtl3, Thnsl1, Enkur, Bckdhb, Fhit, Ddo, Timm21, Fbxo15, Tiparp, Sult2a8, Ptpn12, Psma4, Apoe, AY074887, Aktip, Atp6v1b1, Sarnp, Ormdl2, Fam53b, Tmbim6, Ctsl, Stk35,
Ccnt2, Syt3, Gstt1, Kifc1, Ubxn6, Hdgfl2, Ccdc97, Smarcd2, Crp, Rab40c, Acnat1, Slc10a5, 9430015G10Rik, Ctnnbl1, Nat8f7, Aadac, Rpl36, Pcyox1, Pgm1, Hsd11b1, Kxd1, Sult6b2, Bmf, Nat8f6, Fetub,
Atg14, Ralgapa2, Tmem243, Apol9a, Ccp110, Pla2g6, Baz1b, Lgr4, Hint2, Atf3, Pa2g4, Gm38396, Usp48, Slc35b4, Tef, Timm23, Parg, Msh5, Got1l1, Apol9b, Coq10b, Inpp5a, Kifc5b, Il4ra, Gvin1,
Gvin2, Lcorl, Zfp960, Slc25a37, Ccdc166, Psme1, Cep20, Abhd11, Alg10, Lonp2, Hsd3b3, Plg, Gbp2, Ptcd1, Cpsf4, Nt5c3, Cyp2d40, Cox5a, Hikeshi, Rab43, Uso1, G3bp2, Nedd8, Gmpr2, Taf6,
Cnpy4, Ptpmt1, Smim30, Ddx42, Ccdc47, Ces1c, Trappc1, Cntrob, Sh3glb1, 4931422A03Rik, Zfp97, Rnf187, Tbcel, Txndc5, Aspa, Arid4a, Cyp2c50, Adnp, Acss2, Coasy, Brap, Acad10, Defb1, Csnk1g2, Tarbp2,
Slc35d1, Hnrnpa2b1, Cbx3, Dpp9, Abcf3, Ndufaf4, Mpc2, Dcaf6, Srcap, Chac1, Ubl5, Fbxl12, F10, Acot3, Rras, Esrra, Angptl8, Gp5, 1810055G02Rik, Exd1, Chp1, Pemt, Drc8, Cd302, Zfp788,
Wwtr1, Ncoa4, Xrcc6, Desi1, Fam20b, Rnf39, Mrpl11, Fggy, H3c7, H2bc9, Tomm70a, Prkx, Cyp2c70, Retreg1, Spr, Wee1, Hmgn2, Nadk2, Engase, Zfp141, Serping1, Znhit1, Plod3, Coa7, Paxx,
Naa60, Cnot1, Cdca7, Banp, Usp11, Agmo, H2bc6, Dhrs7, Sf3b2, Rhbdd3, Ewsr1, Itih1, Ephx2, Ahctf1, Pfdn2, Nit1, Or5m3b, Map2k7, Apon, Hspa2, Dlg3, Wasf1, Cdc40, Gsr, Dgat1,
Gm20346, Dmac1, Mrps25, Tmco6, Men1, Slc20a1, Rdh16, Pim2, Pten, Ap5s1, Gsta2, Adh4, Etnk2, Mapk6, Smim10l1, Slc38a4, Uvssa, Pdcl3, AW549877, Slc22a30, Wdr90, Trmt10b, Ngef, Asgr1, Ccnt1,
Zfp975, Entpd8, Rpe, Zfp317, Alb, Oxsm, Tmem63a, Raf1, Ier2, Haspin, Snx10, Dpy30, Jade1, Dnajb4, Oard1, Nfya, Krt18, Ifitm2, Fbxo30, Dhx33, Serpinc1, Lsm14a, Slc39a4, Igf2, Abhd17c,
Edrf1, Il1f9, Crocc, Ugt2b1, Topors, Tzmp1, Txndc11, Dera, Erc1, Ccdc171, Acp6, L3hypdh, Jkamp, Gpx4, Stk32c, Lrrc27, Phlpp2, Acvr2b, Sec11a, Atp7b, Alg11, Gmfb, Smarcal1, H4c14, Dusp16,
Ank3, Klf9, Zscan22, Ankrd11, Usp15, Avpi1, Zfp558, Hectd3, Nfil3, Desi2, Fbrs, Pde4b, Gna14, Arel1, Hectd1, Bet1, Tfpi2, Iars1, St7, Phf5a, Aco2, Fam151b, Gchfr, Sdhaf1, Gtpbp4,
Phyh, Tecpr1, Tmt1b, Cntrl, Btf3, Pnkd, Aamp, Pank1, Tlcd2, Palmd, Rsrc1, Uqcc6, Rpp14, Htd2, Tmem177, Slc17a2, Lbp, Acsm3, Zfp113, AW146154, Ppp1r3b, Zfp976, Tbc1d24, Tmem11, Cldn12,
Rdh1, Stard4, Rad23b, Atxn7l3b, Ell, Haus4, Atp6v1e1, Adh1, Sptssb, Fgfr4, Alyref2, Vamp8, Thra, Txndc12, Btf3l4, Hdgf, 3300002I08Rik, Rorc, Ticrr, Oxnad1, Dph3, Tnfaip6, Zcchc8, Tm6sf2, Arhgap35,
Commd1, Camk1, Prodh2, Ankrd6, Tnk2, Acin1, Ifit3b, Dusp7, Rcan1, Prrc2a, Ggnbp2, Map3k12, Zswim9, Spns2, Plin2, Lig1, Riok2, Atp8b1, Sult1b1, Dnajc25, Ifit3, Taf6l, Pml, Ttc33, Slc25a21,
Gbp6, Oplah, Atf1, Arfgap2, Mapre2, G6pc1, Ube2e2, Ndst2, Svil, Plin5, P2ry2, Lss, Myo10, Tpte, Fam78a, Zfp874b, Ak4, Irs2, Hacl2, Shld1, Impact, Mkln1, Mbd1, Klhl9, Traf3ip2,
Zfp229, Flot2, Usp5, Ahsg, Dbr1, Rffl, Cyp7a1, Hyls1, Bdh2, Bche, Tns2, Pacsin2, Scaf1, Gsta3, Mia2, Crebzf, Orm2, Hgd, Arid5b, N4bp2l2, Asmt, Sec62, Kyat3, Oasl1, Ciart,
Col18a1, R3hcc1l, Acot12, Tmem86b, Hsph1, Zfp874a, Pcx, Fmo5, Rpl22l1, Slc1a4, Abhd14b, Abhd14a, Pdxk, Pcf11, Sh3gl1, H2ac19, H2ac18, Dtx4, A430005L14Rik, Slc20a2, Wnt5b, Tubgcp5, Nrep, Ropn1l, Cutc,
Cox15, Cln5, Ablim1, Nfkbiz, Snupn, Sdr42e1, Pierce2, Ccpg1, Blnk, Tuba4a, Fam76a, Pid1, Abca8b, 1110059E24Rik, Taf1c, Trit1, Pip4p1, Crlf3, Trim45, Slc17a1, Bod1l, Strn, Gbp3, Ebag9, Slc35f5,
Cgrrf1, Cacul1, Ugt2b35, Kif13a, Tert, Cobl, Nedd4, Mrpl54, Spink4, Ptpn23, Sertad2, Fdxr, Crcp, Sec14l4, Bcl2l14, Adi1, Trim26, Aspscr1, Zgpat, Arfrp1, Rap1gap, Hmgb2, Calcoco1, Ccl9, Dsc2,
Aak1, Bud31, Tmcc1, Hspb8, Eef1g, Mroh1, Apoc2, 1110004F10Rik, Zfp64, Vtn, Sarm1, Gab1, Coq5, Ppargc1b, Noxo1, Gfer, Ugt2a3, Phip, Opa3, Srgap3, Arsg, Aldh9a1, Cdca3, Slc33a2, Polr2a,
Selenot, Rpl32, Slc15a5, Miip, Fv1, Cyp2c39, Pdss1, Slc39a10, Rnf149, Prxl2c, Ugt3a2, Nck1, Zhx2, Trim12a, Serpina6, Dgat2, B3galnt2, Poli, Cars1, Nrbp1, Tmtc3, Tmem126b, Cep290, Pole4, Ap3m1,
Adk, Pycr1, Ifi47, Bnip1, Rpgrip1l, Fto, Naprt, Cdv3, Cabcoco1, Gstt2, Cyp3a13, Mgmt, Gsta5, Slc60a2a, Zcwpw2, Azi2, Elf2, Eif2s2, Trib1, Hfe, Tmem169, Pecr, Rbfox2, Tex12, Trim44,
Pcbd1, Cyp2c23, Htra2, Calcrl, Usp36, Lipa, Morf4l2, Hspa14, Ctdp1, Cdnf, Sult5a1, Cyth1, Trim12c, Isoc2a, Gda, Rdh9, A630095N17Rik, Cth, Pxdc1, Pgp, H2aj, N4bp2l1, Cdon, Ces2c, Sgk2,
Phf12, Ttc39c, Prkag2, Pdap1, Nat8f2, Dnaja3, Serpina11, Katnb1, Amn1, Il6ra, Wdr36, Rnf32, Ces1g, Ube2d3, Dsp, Snrpd2, Qpctl, Trip4, Opa1, Otud7b, Pou2af2, Stat5b, Ormdl3, Nt5c2, Gtf2f1,
Got1, Echs1, Cnnm4, Trim5, Hic2, Il33, Cybc1, Retreg2, Cnppd1, Faah, Rab11a, Cpt1a, Dbt, Lefty1, Rnpep, Tmed2, Chtop, Bkgd, H3c6, Dmxl2, Abcb8, Lsm2, Mars1, Spin1, Chac2,
Pros1, Mlxip, Pnpo, Hnrnph2, Gla, Rabl6, Nr1d2, Amy1, Ddx19b, Cyp2a5, St6gal1, Rpp30, Slc26a1, Cyp17a1, Aars1, Btg1, Mthfd1l, Man2a2, Prkag1, Hnrnpf, Fam169b, Cald1, Timm8b, Sdhd, Ly75,
Bdnf, Pparg, Srprb, Hook1, Sema4a, Cox7a2, Tti2, Srpk2, Nbr1, Brca1, Tomm6, Bcl2l12, Usp2, Msra, Psmb3, AI429214, Josd2, Tfe3, Chd7, Mmaa, Gpr137c, Ift140, Cramp1, Irf2bp1, Meig1,
Phyhd1, Elovl3, Dedd2, Ubqln4, Lamtor2, Mideas, Aldh2, Gnpnat1, Nuak2, Ndrg1, Mnt, Lhpp, Acap2, Klhl12, Zfand6, Zmat5, Uqcr10, Cyb5a, Bach1, Dnajb9, Ints9, Hmbox1, Ddx23, Msrb1, Them7,
Ccni, 2010109A12Rik, Nagpa, Eno1, Zfp260, Zfp706, Plxnb1, Aacs, Rps24, Polr3k, Aptx, Slc16a5, Pzp2, Mcm10, Rpl15, Nkiras1, Pkm, Tcim, Ppp1r15b, Naaladl2, Fcer1g, Tmt1a, Txlna, Fabp1, Map4,
Pnpla8, Sirt2, Nfkbib, Ppip5k2, Gin1, Timd2, Naa38, Cyp27a1, Cyb5d1, Agxt2, Josd1, Timm8a1, Ssx2ip, Ntmt1, Gcc2, Ddit3, Cmtm8, Lima1, Zcchc14, Cisd1, Xrn2, Trmt10a, Icam1, Dglucy, Vasp,
Pus7l, Irak4, Fam169a, Fam53a, Sf3b5, Rsph3a, Ces1e, Gch1, Bltp3a, Dnaja4, C6, Gfus, Derl1, Ccdc9b, Mrto4, Emc1, Zfp953, Prex2, Gsta1, Slc17a3, Atf2, Anapc15, Kbtbd8, Mrpl34, Gabrr2,
Adra1b, Etv3, Tmem129, Tacc3, Fgd4, Hsd17b2, Rab40b, Pdcl, Epb41l1, Prnp, Prn, Ppp5c, Yaf2, Dync1i2, Tlnrd1, Mesd, Vmn1r207, Rsph3b, Gspt1, Fes, Zfp787, Atad2, Arhgef18, Slc6a13, Gpam,
Bckdha, Gsta13, Acad11, Syne3, Timm13, Fbxo32, Bsdc1, Tnfsf13, Dus3l, Cdk14, Trim59, Sorbs3, Per2, Scamp4, Nanp, Adat3, Hddc2, Eif1, Ttc36, Angel2, Gtf2a2, Fosb, Creb5, Pla1a, Insig1,
Zbtb38, Stap2, Nrg4, Slc35e2, Gsk3a, Cyp1a1, Adgrf1, Ube2i, Sun2, Ostc, Olfml1, Chek1, Pdcd11, Cdca4, Atp5mk, Snx3, Cnnm2, Tmem160, Pigu, Ccdc85b, Eif6, Ate1, Ccdc77, Capn15, Mapk14
